microRNA set: GO0008889 glycerophosphodiester phosphodiesterase activity
Species: Mus musculus
Database: miEAA, miRWalk GO mature

microRNAs (8):
mmu-miR-30e-5p, mmu-miR-301b-3p, mmu-miR-144-3p, mmu-miR-19b-3p, mmu-miR-32-5p, mmu-miR-219a-5p, mmu-let-7b-5p, mmu-miR-122-5p
